Organism: Homo sapiens
Source: miEAA, NPInter precursor

microRNAs (1):
- hsa-mir-24-1

microRNA set: ANKRD13C
